Organism: Homo sapiens
Source: Enrichr library PFOCR Pathways 2023
Set type: genes read from a pathway figure of a published paper
Resource: https://pfocr.wikipathways.org/

Genes (9):
- FOS (Fos proto-oncogene, AP-1 transcription factor subunit)
- DUSP6 (dual specificity phosphatase 6)
- TERT (telomerase reverse transcriptase)
- EGFR (epidermal growth factor receptor)
- PTEN (phosphatase and tensin homolog)
- CDK4 (cyclin dependent kinase 4)
- MYC (MYC proto-oncogene, bHLH transcription factor)
- CDH1 (cadherin 1)
- APC (APC regulator of Wnt signaling pathway)

Set: PMC3303613 F1
Study: PMC3303613
